Organism: Homo sapiens
Source: Rat Genome Database disease ontology annotations
Evidence codes: IAGP association of genotype and phenotype

Genes annotated directly (1):
- CC2D2A (coiled-coil and C2 domain containing 2A): IAGP from OMIM; IAGP from ClinVar PMID:17576681; IAGP from ClinVar PMID:18414213; 8 more

Disease: retinitis pigmentosa 93
A retinitis pigmentosa characterized by mild to moderate rod-cone dystrophy with onset in the second or third decade of life. Patients have constricted visual fields with macular sparing and show mildly reduced visual acuity with mild to high myopia that has material basis in compound heterozygous mutation in the CC2D2A gene on chromosome 4p15.
Identifier: DOID:0061105
Synonyms: RP93
Parent terms: is a autosomal recessive disease; is a retinitis pigmentosa
